GO term: U12 snRNA binding
Species: Bos taurus
Database: Gene Ontology annotations
Description: Binding to a U12 small nuclear RNA (U12 snRNA).
Identifier: GO:0030626
Parent terms: is a snRNA binding
Aspect: molecular function
Evidence codes: IBA biological aspect of ancestor

Genes annotated directly (1):
- RNPC3 (RNA binding region (RNP1, RRM) containing 3): enables, IBA
